# sucrose metabolic process

Organism: Candida tropicalis MYA-3404
Source: Gene Ontology annotations
Aspect: biological process
Evidence codes: IEA electronic annotation

The chemical reactions and pathways involving sucrose, the disaccharide fructofuranosyl-glucopyranoside.

Genes annotated directly (1):
- SUC1 (transcription factor): acts upstream of or within, IEA

Further genes annotated to more specific terms (1):
MAL2

Identifier: GO:0005985
Synonyms: sucrose metabolism
Parent terms: is a disaccharide metabolic process
Child terms with annotated genes: sucrose catabolic process (1)
